ZNF837 (zinc finger protein 837)
Homo sapiens, DoRothEA, low-confidence levels D and E

Confidence scale: A (highest, curated) to E (lowest, predicted from motifs or co-expression)

Confidence E, positive mode of regulation (373):
ANKK1, TMEM259, ATF6B, RNF135, PEX16, UNC93B1, SPPL3, MOSPD3, SLC2A4RG, SLC16A5, DEGS2, PMF1, RHOT2, STK11, ZNF282, NMRAL1, TRIP6, PGAP3, PEX10, ANAPC2, ZFP41, WDR88, TIMM29, C6orf136, MKS1,
SMO, C20orf204, RAD9A, DYNC2I2, PEX39, LRP3, UBXN11, MLST8, DEAF1, KHDC1, CCDC106, DGCR6L, KLHDC9, CHMP6, NAGPA, HACL2, CYB5D2, KMT5C, PTPN18, TRAPPC5, EMC10, TRAPPC6A, H1-10, HSD17B8, ACCS,
LMF2, SYTL1, ZNF428, TTC34, NDUFV1, IQCC, TIGD5, CACTIN, UNC5CL, TRAPPC2L, TMEM187, SPSB3, ZFPM1, ZNF580, APC2, IQCN, TEDC1, SPACA9, TTC31, ZNF628, ADCK1, DHX58, GSTZ1, PRR7, RNF224,
DNAJC30, ZNF205, PRMT7, SLC33A2, CTNNBIP1, SCRN2, MTA1, MRPL23, YDJC, PIGQ, PDE6B, PAK4, C1QTNF4, SPPL2B, CLBA1, CBR3, EPRS1, IRF2BP1, XYLT2, PRRT1, KLHL35, TYSND1, EFS, AKT1S1, MBLAC1,
LYRM9, ZSCAN1, PPP1R16A, B3GALT4, SNAPC4, TMEM129, ARFGAP2, CFAP119, AKR7A3, MAEA, RAB40B, FGFBP3, SLC34A3, SGSH, ADAT3, CFAP73, ALDH3B1, TMEM175, KIF22, ALDH16A1, CCDC183, ORAI3, PPP1R37, AGRN, SARS2,
MCRS1, D2HGDH, DNAL4, DAGLA, PYM1, ZNF446, FAM229A, ENKD1, TMEM17, SCNN1D, MIGA2, VMA22, CRACR2B, FAAP100, SOX15, DLEC1, PDCD6, MZF1, FASTK, GPAA1, ACSL4, ZNF444, DYNLRB2, TRADD, TMEM254,
ANKRD65, TMEM80, ZNF599, LRRC45, PPOX, ZBTB22, GAA, WDR90, EHMT2, TNRC18, GHDC, IFT140, CHCHD5, SIX5, ERICH6, PIDD1, OXLD1, NEIL1, PCSK4, IL17RC, OBSL1, ZNF18, PRSS27, YJU2, ACBD4,
SWSAP1, POLM, HEXIM2, DENND6B, ZNF213, ZNF296, TSSK6, SACK1H, DNAAF4, CITED4, FBRS, RABL6, ANKMY1, TEX264, P2RX4, CCDC191, VPS51, MRPL41, PGLS, FAAP20, TTC36, TSTD1, ZNF554, INTS15, DALRD3,
RABEP2, ACTL10, DUT, PAQR7, LRTOMT, PATZ1, SLC16A11, C15orf40, ROGDI, MORN1, BAP1, NUBP2, MED16, ABHD14B, WDR97, POLL, MAGIX, CCDC159, HAUS5, CYP2R1, NR2F6, GPS1, CIRBP, C21orf58, ERMAP,
STPG3, PIERCE1, PRR12, ANTKMT, PLEKHG4, TNFRSF14, MXRA8, CCER2, RUSF1, UBE2D3, ARF5, ZNF688, INHA, PEX11G, P4HTM, COMMD4, SAPCD1, SLC25A35, ADAMTS13, SCAMP4, IGFALS, UCN, TXNRD2, ERMARD, NUDT16L1,
CCDC157, TMEM134, MAN1B1, TTC12, ARHGAP33, DNAJC4, ZDHHC1, ZNF517, ZNF414, C2orf81, OGFOD3, TARBP2, ZNF524, SMIM10L2A, SSH3, GLI4, COQ4, IDUA, SSBP4, TSNARE1, AMDHD2, VMAC, ADCK5, FBXL15, REX1BD,
ZNF775, TMEM160, CCS, PRRT3, BRAT1, FBXL9P, UNC119, DYRK1B, ZNF512B, PCSK1N, TKFC, PPFIA3, FCSK, HINT2, SLC35H1, LMNTD2, CHADL, ZBTB45, IFT70A, SYCE1L, HSD11B1L, NUDT18, CFAP410, PNMA6A, HSPBP1,
SH2B1, ZNF497, DHRS12, WDR24, VPS52, CBX4, ACAD10, ZDHHC12, MIEF2, SLC27A5, NPEPL1, RPUSD1, BTBD2, CFAP68, ENDOV, KRTCAP3, MZT2A, NME3, MRPL2, LRRC14, GLTPD2, MIB2, FBXW9, THEM6, LRRC27,
MRPS34, MAP3K11, SLC25A10, NOXA1, TAF6L, ZNF784, APOM, THAP7, LMF1, CAPS, DBP, ZNF865, HSP90AA1, NAT14, GNPTG, DMAP1, SIRT3, AGBL2, RNF126, FDXR, ABHD17A, ARSD, DCAF15, AK8, MCAT,
ZNHIT2, MACROD1, B9D1, METTL21A, TBC1D22A, C8orf82, TRMT2A, FZR1, FCGRT, TOR2A, ZNF316, CCDC24, PRR22, C1orf35, ALKBH7, REPIN1, PITPNB, GAS2L1, TSLIG3C, DGCR2, TPGS1, MST1, TSPAN4
